Factor: EMSY (EMSY transcriptional repressor, BRCA2 interacting) (part 2 of 3)
Species: Homo sapiens
Database: GTRD 20.06
Method: at least one ChIP-seq meta-cluster of the factor in the promoter, -1000 to +100 bp from the transcription start site

Bound genes, continued:
ENSG00000256632, ENSG00000256646, ENSG00000256803, ENSG00000256825, ENSG00000256861, ENSG00000256948, ENSG00000256950, ENSG00000256966, ENSG00000257065, ENSG00000257113, ENSG00000257155, ENSG00000257303, ENSG00000257345, ENSG00000257433, ENSG00000257514, ENSG00000257800, ENSG00000257883, ENSG00000257921, ENSG00000258017, ENSG00000258036, ENSG00000258038, ENSG00000258082, ENSG00000258120, ENSG00000258311, ENSG00000258325,
ENSG00000258465, ENSG00000258509, ENSG00000258539, ENSG00000258568, ENSG00000258623, ENSG00000258629, ENSG00000258650, ENSG00000258653, ENSG00000258674, ENSG00000258677, ENSG00000258689, ENSG00000258704, ENSG00000258711, ENSG00000258722, ENSG00000258790, ENSG00000258924, ENSG00000258955, ENSG00000258957, ENSG00000258982, ENSG00000259022, ENSG00000259060, ENSG00000259130, ENSG00000259164, ENSG00000259265, ENSG00000259285,
ENSG00000259316, ENSG00000259347, ENSG00000259404, ENSG00000259467, ENSG00000259489, ENSG00000259498, ENSG00000259522, ENSG00000259621, ENSG00000259685, ENSG00000259775, ENSG00000259784, ENSG00000259867, ENSG00000259874, ENSG00000259943, ENSG00000260000, ENSG00000260018, ENSG00000260101, ENSG00000260156, ENSG00000260170, ENSG00000260233, ENSG00000260342, ENSG00000260404, ENSG00000260443, ENSG00000260475, ENSG00000260537,
ENSG00000260608, ENSG00000260657, ENSG00000260669, ENSG00000260729, ENSG00000260735, ENSG00000260778, ENSG00000260806, ENSG00000260828, ENSG00000260899, ENSG00000260923, ENSG00000261002, ENSG00000261067, ENSG00000261071, ENSG00000261202, ENSG00000261242, ENSG00000261431, ENSG00000261553, ENSG00000261559, ENSG00000261574, ENSG00000261645, ENSG00000261761, ENSG00000261832, ENSG00000261886, ENSG00000262099, ENSG00000262262,
ENSG00000262304, ENSG00000262481, ENSG00000262495, ENSG00000262587, ENSG00000262633, ENSG00000262651, ENSG00000262660, ENSG00000262728, ENSG00000262879, ENSG00000263020, ENSG00000263063, ENSG00000263212, ENSG00000263293, ENSG00000263307, ENSG00000263370, ENSG00000263809, ENSG00000263884, ENSG00000264176, ENSG00000264187, ENSG00000264488, ENSG00000264545, ENSG00000264668, ENSG00000264920, ENSG00000264971, ENSG00000265125,
ENSG00000265342, ENSG00000265451, ENSG00000265453, ENSG00000265758, ENSG00000265818, ENSG00000266009, ENSG00000266304, ENSG00000266448, ENSG00000266824, ENSG00000266865, ENSG00000266904, ENSG00000266913, ENSG00000267001, ENSG00000267002, ENSG00000267022, ENSG00000267144, ENSG00000267179, ENSG00000267228, ENSG00000267261, ENSG00000267265, ENSG00000267314, ENSG00000267321, ENSG00000267334, ENSG00000267340, ENSG00000267359,
ENSG00000267432, ENSG00000267452, ENSG00000267475, ENSG00000267477, ENSG00000267518, ENSG00000267533, ENSG00000267598, ENSG00000267733, ENSG00000267740, ENSG00000267858, ENSG00000267990, ENSG00000268061, ENSG00000268133, ENSG00000268364, ENSG00000268400, ENSG00000268784, ENSG00000268790, ENSG00000268804, ENSG00000268858, ENSG00000268975, ENSG00000269026, ENSG00000269038, ENSG00000269054, ENSG00000269307, ENSG00000269352,
ENSG00000269476, ENSG00000269514, ENSG00000269533, ENSG00000269590, ENSG00000269859, ENSG00000269921, ENSG00000270024, ENSG00000270136, ENSG00000270160, ENSG00000270255, ENSG00000270316, ENSG00000270708, ENSG00000270761, ENSG00000270776, ENSG00000270781, ENSG00000270868, ENSG00000271040, ENSG00000271157, ENSG00000271350, ENSG00000271361, ENSG00000271380, ENSG00000271741, ENSG00000271779, ENSG00000271991, ENSG00000272104,
ENSG00000272146, ENSG00000272162, ENSG00000272172, ENSG00000272192, ENSG00000272195, ENSG00000272523, ENSG00000272524, ENSG00000272525, ENSG00000272556, ENSG00000272617, ENSG00000272645, ENSG00000272647, ENSG00000272662, ENSG00000272677, ENSG00000272721, ENSG00000272762, ENSG00000272822, ENSG00000272865, ENSG00000272869, ENSG00000272894, ENSG00000272916, ENSG00000272994, ENSG00000273154, ENSG00000273155, ENSG00000273217,
ENSG00000273249, ENSG00000273269, ENSG00000273331, ENSG00000273345, ENSG00000273432, ENSG00000273654, ENSG00000273674, ENSG00000273872, ENSG00000274004, ENSG00000274259, ENSG00000274430, ENSG00000274503, ENSG00000274755, ENSG00000274760, ENSG00000274823, ENSG00000274922, ENSG00000275198, ENSG00000275227, ENSG00000275294, ENSG00000275320, ENSG00000275419, ENSG00000275613, ENSG00000275634, ENSG00000275646, ENSG00000275674,
ENSG00000275958, ENSG00000276109, ENSG00000276397, ENSG00000276673, ENSG00000276784, ENSG00000276805, ENSG00000276991, ENSG00000277108, ENSG00000277142, ENSG00000277143, ENSG00000277524, ENSG00000277583, ENSG00000277602, ENSG00000277967, ENSG00000278013, ENSG00000278400, ENSG00000278587, ENSG00000278754, ENSG00000278773, ENSG00000278862, ENSG00000278896, ENSG00000278944, ENSG00000278951, ENSG00000278952, ENSG00000278962,
ENSG00000278963, ENSG00000278999, ENSG00000279071, ENSG00000279086, ENSG00000279114, ENSG00000279126, ENSG00000279140, ENSG00000279164, ENSG00000279166, ENSG00000279189, ENSG00000279243, ENSG00000279250, ENSG00000279257, ENSG00000279283, ENSG00000279306, ENSG00000279320, ENSG00000279322, ENSG00000279329, ENSG00000279363, ENSG00000279407, ENSG00000279428, ENSG00000279485, ENSG00000279489, ENSG00000279509, ENSG00000279570,
ENSG00000279584, ENSG00000279599, ENSG00000279600, ENSG00000279641, ENSG00000279665, ENSG00000279691, ENSG00000279699, ENSG00000279713, ENSG00000279758, ENSG00000279799, ENSG00000279824, ENSG00000279879, ENSG00000279901, ENSG00000279989, ENSG00000280010, ENSG00000280127, ENSG00000280129, ENSG00000280187, ENSG00000280231, ENSG00000280265, ENSG00000280277, ENSG00000280304, ENSG00000280331, ENSG00000280340, ENSG00000280347,
ENSG00000280351, ENSG00000280414, ENSG00000280420, ENSG00000280426, ENSG00000280440, ENSG00000280607, ENSG00000280671, ENSG00000280734, ENSG00000280987, ENSG00000281311, ENSG00000281370, ENSG00000281501, ENSG00000281937, ENSG00000282682, ENSG00000282827, ENSG00000282836, ENSG00000282988, ENSG00000283023, ENSG00000283084, ENSG00000283097, ENSG00000283147, ENSG00000283156, ENSG00000283189, ENSG00000283208, ENSG00000283219,
ENSG00000283253, ENSG00000283269, ENSG00000283299, ENSG00000283352, ENSG00000283402, ENSG00000283403, ENSG00000283472, ENSG00000283515, ENSG00000283519, ENSG00000283549, ENSG00000283553, ENSG00000283577, ENSG00000283590, ENSG00000283623, ENSG00000283625, ENTPD1-AS1, ENTPD5, ENTPD6, ENTR1, ENY2, EOLA1, EOLA1-DT, EOLA2, EOLA2-DT, EP300,
EPB41, EPC1, EPC2, EPCIP-AS1, EPG5, EPHB1, EPHB4, EPHX1, EPHX2, EPIC1, EPM2AIP1, EPN1, EPOR, EPPK1, EPRS1, EPS15L1, EPS8, EPSTI1, ERAL1, ERBB2, ERC1, ERCC1, ERCC3, ERCC4, ERCC5,
ERCC6L2, ERCC6L2-AS1, ERCC8, ERG28, ERGIC2, ERH, ERI1, ERI2, ERI3, ERICH5, ERLEC1, ERLIN2, ERMAP, ERMARD, ERP29, ERP44, ERVK3-1, ESCO2, ESF1, ESPL1, ESS2, ESYT1, ESYT3, ETDC, ETF1,
ETFA, ETFBKMT, ETFDH, ETV1, ETV4, ETV5, EVL, EWSR1, EXD1, EXD2, EXD3, EXOC1, EXOC2, EXOC3, EXOC4, EXOC5, EXOC7, EXOC8, EXOSC1, EXOSC10, EXOSC2, EXOSC3, EXOSC4, EXOSC5, EXOSC6,
EXOSC7, EXOSC8, EXOSC9, EXT2, EXTL1, EXTL2, EXTL3, EYA3, F11R, F2RL2, F8, FAABTP, FAAP20, FAAP24, FADD, FADS2, FADS3, FAF1, FAF2, FAH, FAHD1, FAM107B, FAM110B, FAM114A2, FAM117A,
FAM133B, FAM135A, FAM13A, FAM149A, FAM149B1, FAM149DP, FAM156A, FAM161B, FAM162A, FAM168A, FAM168B, FAM174A, FAM174A-DT, FAM174C, FAM184A, FAM185A, FAM187A, FAM199X, FAM204A, FAM20B, FAM216A, FAM219A, FAM21EP, FAM222B, FAM227A,
FAM227B, FAM228B, FAM229B, FAM32A, FAM50B, FAM76A, FAM76B, FAM81B, FAM86HP, FAM9B, FAN1, FANCB, FANCD2, FANCG, FANCM, FAR1, FARP2, FARS2, FARSA, FARSB, FASTK, FASTKD1, FASTKD2, FASTKD3, FASTKD4,
FASTKD5, FAU, FBN3, FBRS, FBRSL1, FBXL12, FBXL13, FBXL15, FBXL18, FBXL19, FBXL20, FBXL5, FBXL6, FBXL9P, FBXO11, FBXO15, FBXO16, FBXO22, FBXO24, FBXO28, FBXO3, FBXO36, FBXO38, FBXO4, FBXO45,
FBXO46, FBXO8, FBXW11, FBXW2, FBXW5, FBXW7, FBXW8, FBXW9, FCF1, FCGR1A, FCGR2A, FCGRT, FCHO2, FCRLB, FCSK, FDFT1, FDPS, FDPSP1, FDX2, FDXACB1, FDXR, FECH, FEM1A, FEM1AP3, FEM1B,
FEN1, FER, FER1L4, FERMT3, FERRY3, FGD5, FGD6, FGF13, FGF7, FGFR4, FGGY, FH, FHAD1, FHIP2A, FHL1P1, FHL2, FIBP, FIRRE, FIRRM, FIS1, FITM2, FIZ1, FJX1, FKBP10, FKBP14,
FKBP15, FKBP3, FKBP9, FKBPL, FKTN, FKTN-AS1, FLAD1, FLCN, FLG-AS1, FLI1, FLJ30679, FLJ46284, FLNB, FLT3LG, FMO4, FN1, FN3KRP, FNBP4, FNDC3A, FNIP1, FNTB, FO704657.1, FOS, FOXA3, FOXD3-AS1,
FOXJ3, FOXK2, FOXM1, FOXP1, FOXRED1, FPR2, FRA10AC1, FRAT1, FRG1, FRG1-DT, FRG1CP, FRG1HP, FRMD6, FRS2, FRS3, FRYL, FSAF1, FSIP1, FTCD, FTCD-AS1, FTCDNL1, FTSJ1, FTSJ3, FTX, FUBP3,
FUNDC1, FUNDC2, FUT1, FUZ, FXR1, FYRD1, FYTTD1, G6PC3, G6PD, GABARAP, GABARAPL1, GABPA, GABPB1, GABPB2, GABRB3, GABRE, GABRR2, GABRR3, GADD45A, GADD45GIP1, GAK, GAL3ST4, GALC, GALK2, GALM,
GALNS, GALNT11, GALNT16, GALNT17, GAN, GANAB, GANC, GAPVD1, GAR1, GAR1-DT, GARIN2, GARIN5A, GARNL3, GARS1, GART, GAS2, GAS5, GATAD1, GATAD2A, GATAD2B, GATB, GATC, GATM, GBA1, GBA1LP,
GBE1, GBF1, GBP2, GBP6, GCC1, GCC2, GCC2-AS1, GCDH, GCHFR, GCLC, GCLM, GCN1, GCNT2, GCNT2P1, GCSAML, GCSHP6, GDAP2, GDE1, GDF11, GDF15, GDF9, GDI2, GDPD5, GEMIN2, GEMIN5,
GEMIN7, GEMIN8, GEN1, GET3, GET4, GFER, GFI1B, GFM1, GFM2, GFRA2, GGA1, GGA3, GGCX, GGNBP2, GGPS1, GGT1, GH1, GHET1, GHITM, GHRL, GID4, GID8, GIN1, GINS1, GINS3,
GIPC2, GIPR, GJA1, GLA, GLB1L, GLB1L2, GLB1L3, GLCE, GLG1, GLI1, GLI4, GLIPR1L2, GLMN, GLMP, GLO1, GLOD4, GLRA3, GLRX, GLRX3, GLRX5, GLS, GLT8D1, GLT8D2, GLUD1P2, GLUD1P3,
GLYCTK, GLYR1, GMDS, GMEB1, GMFB, GMPPB, GNA12, GNAL, GNAS, GNB5, GNE, GNG4, GNL1, GNL2, GNL3, GNPAT, GNPDA1, GNPTG, GNRHR2, GNS, GOLGA1, GOLGA3, GOLGA4, GOLGA5, GOLGA7,
GOLGB1, GOLM2, GOLT1B, GON4L, GON7, GOPC, GORAB, GORAB-AS1, GORASP2, GOSR1, GOSR2, GOT1, GOT1-DT, GOT2, GP5, GP6, GPALPP1, GPAM, GPANK1, GPAT3, GPATCH3, GPATCH4, GPATCH8, GPBP1, GPBP1L1,
GPC3, GPCPD1, GPHRA, GPI, GPKOW, GPN1, GPN2, GPN3, GPNMB, GPR107, GPR137, GPR137B, GPR146, GPR148, GPR155, GPR35, GPR85, GPRASP3, GPRC5C, GPRIN2, GPS1, GPS2, GPSM3, GPX2, GPX7,
GPX8, GRAMD1B, GRB2, GREB1, GRHL3, GRID1-AS2, GRIK1-AS3, GRIPAP1, GRK4, GRM8, GRN, GRPEL2, GRTP1, GRWD1, GSDMC, GSK3A, GSK3B, GSK3B-DT, GSKIP, GSPT1, GSR, GSTA1, GSTA2, GSTA4, GSTCD,
GSTM2, GSTM4, GSTO2, GSTP1, GTF2A1, GTF2A1-AS1, GTF2B, GTF2E1, GTF2F1, GTF2F2, GTF2H1, GTF2H3, GTF2H4, GTF2I, GTF2IP12, GTF2IRD1P1, GTF3A, GTF3C2, GTF3C2-AS2, GTF3C3, GTF3C5, GTF3C6, GTPBP1, GTPBP2, GTPBP3,
GTPBP4, GTPBP8, GUCD1, GUF1, GUK1, GUSB, GUSBP1, GUSBP2, GVQW3, GXYLT2, GYPB, GYPE, GYS1, GZF1, H1-10, H2AC12, H2AC13, H2AC16, H2AC17, H2AC7, H2AX, H2BC13, H2BC16P, H2BC17, H2BC18,
H2BC6, H2BC8, H2BC9, H3-3B, H3C12, H3C13, H3C7, H4C11, H4C12, H4C4, H4C8, HACE1, HADH, HADHA, HADHB, HAGH, HAO2, HAO2-IT1, HAPLN1, HARBI1, HARS1, HARS2, HASPIN, HAT1, HAUS2,
HAUS5, HAUS5-DT, HAUS7, HAX1, HBD, HBS1L, HCFC1, HCFC2, HCG15, HCG25, HCG27, HDAC2, HDAC4, HDAC4-AS1, HDAC6, HDAC8, HDGF, HDGFL2, HDIP1, HEATR1, HEATR5A, HEATR5A-DT, HECTD1, HECTD3, HECW2,
HELB, HELQ, HELZ, HEMK1, HEPH, HEPN1, HERPUD2, HERPUD2-AS1, HEXA, HEXA-AS1, HEXD, HEXIM2, HGD, HGFAC, HGS, HIBADH, HIBCH, HIF1A, HIF1AN, HIGD2B, HIKESHI, HINT3, HIPK1, HIPK1-AS1, HIPK3,
HIRA, HIRIP3, HIVEP3, HK3, HLA-DMA, HLA-DPB1, HLA-E, HM13, HMBOX1, HMBS, HMG20A, HMGB1, HMGB1P31, HMGB1P50, HMGB3P10, HMGB3P22, HMGB3P3, HMGCL, HMGN1, HMGN5, HMGXB3, HMGXB4, HMOX2, HNRNPA0, HNRNPA1P17,
HNRNPA3, HNRNPAB, HNRNPC, HNRNPD, HNRNPDL, HNRNPF, HNRNPH2, HNRNPH3, HNRNPK, HNRNPL, HNRNPLL, HNRNPR, HNRNPU, HNRNPUL1, HOMER1, HOMER2, HOOK2, HOOK3, HOXB3, HOXB7, HOXB9, HPCAL1, HPD, HPF1, HPS4,
HPS5, HPS6, HPX, HRAT17, HS1BP3, HS2ST1, HS6ST2, HSD11B1L, HSD17B10, HSD17B11, HSD17B4, HSD52, HSF2BP, HSP90AB1, HSP90B1, HSP90B2P, HSPA13, HSPA4, HSPA4L, HSPA5, HSPA5-DT, HSPA9, HSPB3, HSPB6, HSPBP1,
HSPD1, HSPE1, HSPE1-MOB4, HSPE1P27, HSPH1, HTATIP2, HTATSF1, HTD2, HTRA2, HTT, HTT-AS, HUS1, HYAL2, HYAL3, HYCC2, HYOU1, HYPK, IARS1, IBA57, IBA57-DT, ICA1, ICAM4-AS1, ICAM5, ICE1, ICE2,
ID2, ID2-AS1, IDH1, IDH1-AS1, IDH3B, IDH3G, IDI1, IDS, IER2, IER3IP1, IFRD1, IFRD2, IFT122, IFT140, IFT172, IFT20, IFT22, IFT38, IFT43, IFT46, IFT52, IFT56, IFT74, IFT80, IFT88,
IFTAP, IGF1, IGF1R, IGF2BP2-AS1, IGF2BP3, IGFALS, IGFBP4, IGHD3-16, IGHMBP2, IGHV3-41, IGSF23, IK, IKBKB, IKBKB-DT, IKBKG, IKZF4, IKZF5, IL10, IL11RA, IL15RA, IL18, IL18RAP, IL1B, IL1R1, IL22,
IL40, IL4I1, IL5RA, IL6, IL7R, IL9, ILF2, ILF3, ILF3-DT, ILK, IMMP1L, IMP3, IMP4, IMPA1, IMPDH2, IMPG1, INAFM1, INCENP, ING1, ING3, ING4, ING5, INIP, INKA2, INO80,
INO80B, INO80B-WBP1, INO80E, INPP5B, INPP5K, INPPL1, INSC, INSIG2, INTS1, INTS10, INTS12, INTS14, INTS2, INTS3, INTS4, INTS5, INTS6L, INTS6L-AS1, INTS7, INTS9, INTU, INVS, IPCEF1, IPO11, IPO13,
IPO4, IPO5, IPO9, IPO9-AS1, IPPK, IQANK1, IQCB1, IQCC, IQCF1, IQCH-AS1, IQCK, IQGAP1, IQGAP2, IQGAP2-AS1, IQGAP3, IRAG1-AS1, IRAK4, IRF2BP1, IRF2BP2, IRGQ, ISCA2, ISCU, ISG15, ISG20L2, ISL2,
ISLR2, IST1, ISY1, ISY1-RAB43, ITFG1, ITFG2, ITFG2-AS1, ITGA7, ITGA9, ITGA9-AS1, ITGAE, ITGAL, ITGAM, ITGB1BP1, ITGB3BP, ITGB5, ITGB7, ITPA, ITPKC, ITPR1, IWS1, JADE2, JAGN1, JAK2, JAML,
JMJD1C, JMJD4, JMJD8, JOSD1, JOSD2, JPH4, JPT1, JPX, JRK, JUP, KALRN, KANK1, KANSL3, KARS1, KAT14, KAT2B, KAT5, KAT7, KAT8, KATNA1, KATNB1, KATNBL1, KAZN, KBTBD2, KBTBD4,
KBTBD6, KBTBD6-DT, KBTBD7, KCNAB1-AS2, KCND3-IT1, KCNIP2, KCNJ13, KCNMB4, KCNN3, KCNRG, KCTD10, KCTD16, KCTD2, KCTD21-AS1, KCTD5, KCTD6, KCTD7, KCTD9, KDELR2, KDM1A, KDM2A, KDM2B, KDM3A, KDM3B, KDM4C,
KDM4D, KDM5A, KDM5C, KDM8, KDSR, KEAP1, KEL, KHDC4, KHDRBS1, KHK, KIAA0319, KIAA0319L, KIAA0513, KIAA0586, KIAA0753, KIAA0825, KIAA0930, KIAA1143, KIAA1191, KIAA1328, KIAA2013, KIDINS220, KIF14, KIF15, KIF18B,
KIF20A, KIF20B, KIF22, KIF2C, KIF4A, KIF9, KIFBP, KIR3DL1, KIR3DP1, KLC1, KLC4, KLF2-DT, KLF6, KLHDC10, KLHDC3, KLHDC4, KLHDC8A, KLHL12, KLHL15, KLHL18, KLHL20, KLHL26, KLHL3, KLHL7, KLK2,
KMT2C, KMT2D, KMT5A, KMT5B, KNL1, KNOP1, KNSTRN, KNTC1, KPNA2, KPNA6, KPNB1, KPNB1-DT, KPTN, KRIT1, KRR1, KRT10, KRT10-AS1, KRT15, KRT18, KRT18P65, KRT25, KRT39, KRT5, KRT6C, KRT8,
KRT8P10, KRT8P12, KRTAP12-1, KRTAP2-3, KRTAP2-4, KRTCAP2, KRTCAP3, KTI12, KTN1, KXD1, KY, KYAT1, L3MBTL2, LAMA3, LAMB2, LAMB3, LAMC1, LAMP1, LAMTOR1, LAMTOR2, LAMTOR3, LAMTOR4, LAMTOR5, LAMTOR5-AS1, LANCL1,
LANCL2, LAP3, LAP3P1, LAP3P2, LARP1, LARP4, LARP7, LARS1, LARS2, LAS1L, LATS1, LBHD1, LBR, LCLAT1, LCMT1, LCMT1-AS1, LCMT2, LCP2, LDAH, LDHA, LDHB, LDLRAD3, LEF1, LEMD1, LEMD3,
LENG8, LEO1, LETMD1, LFNG, LIAS, LIG1, LIG3, LIG4, LILRB4, LIMA1, LIMS1, LIN37, LIN52, LIN54, LIN7C, LIN9, LINC00200, LINC00240, LINC00242, LINC00310, LINC00339, LINC00343, LINC00355, LINC00383, LINC00410,
LINC00426, LINC00466, LINC00467, LINC00501, LINC00520, LINC00540, LINC00557, LINC00602, LINC00624, LINC00667, LINC00680, LINC00703, LINC00836, LINC00853, LINC00856, LINC00862, LINC00868, LINC00896, LINC00898, LINC00910, LINC00941, LINC00964, LINC01016, LINC01029, LINC01031,
LINC01089, LINC01098, LINC01128, LINC01144, LINC01206, LINC01227, LINC01258, LINC01267, LINC01270, LINC01275, LINC01287, LINC01300, LINC01339, LINC01347, LINC01350, LINC01398, LINC01409, LINC01431, LINC01484, LINC01485, LINC01503, LINC01504, LINC01511, LINC01520, LINC01524,
LINC01547, LINC01555, LINC01562, LINC01585, LINC01600, LINC01623, LINC01703, LINC01797, LINC01825, LINC01888, LINC01907, LINC01914, LINC01925, LINC01929, LINC02018, LINC02026, LINC02028, LINC02037, LINC02052, LINC02057, LINC02105, LINC02141, LINC02159, LINC02166, LINC02200,
LINC02226, LINC02241, LINC02259, LINC02281, LINC02284, LINC02377, LINC02395, LINC02420, LINC02444, LINC02453, LINC02524, LINC02532, LINC02535, LINC02561, LINC02577, LINC02608, LINC02679, LINC02843, LINC02846, LINC02862, LINC02863, LINC02864, LINC02870, LINC02932, LINC02941,
LINC02997, LINC03011, LINC03021, LINC03046, LINC03140, LINS1, LIPC, LIPH, LIPT1, LIPT2, LIPT2-AS1, LIX1L-AS1, LLGL2, LLPH, LLPH-DT, LMAN2, LMAN2L, LMBR1, LMBRD2, LMF2, LMLN, LMNA, LMO4, LMTK2, LNC-LBCS,
LNP1, LNX1, LNX1-AS2, LOC100128362, LOC100128674, LOC100129344, LOC100129844, LOC100130612, LOC100287148, LOC100288637, LOC100289206, LOC100419046, LOC100419318, LOC100419356, LOC100419641, LOC100420083, LOC100420122, LOC100420801, LOC100420803, LOC100421173, LOC100422188, LOC100505942, LOC100507250, LOC100996437, LOC100996660,
LOC101927572, LOC101927687, LOC101928053, LOC101928087, LOC101928628, LOC101928708, LOC101928893, LOC101929372, LOC101929460, LOC101929566, LOC101929609, LOC102723305, LOC102724877, LOC105370532, LOC105370941, LOC105371597, LOC105372295, LOC105372430, LOC105372480, LOC105372703, LOC105373314, LOC105373418, LOC105374593, LOC105374989, LOC105375233,
LOC105375342, LOC105375483, LOC105375743, LOC105376944, LOC105377134, LOC105379230, LOC107984195, LOC107984643, LOC107984948, LOC107985532, LOC107986777, LOC107986837, LOC112267977, LOC122526780, LOC124900179, LOC124900217, LOC124900275, LOC124900297, LOC124900311, LOC124900322, LOC124900332, LOC124900339, LOC124900342, LOC124900464, LOC124900476,
LOC124900516, LOC124900916, LOC124901168, LOC124901355, LOC124901405, LOC124902108, LOC124902280, LOC124902453, LOC124902629, LOC124902769, LOC124902847, LOC124903031, LOC124903372, LOC124903667, LOC124904039, LOC124904154, LOC124904613, LOC124904634, LOC124904795, LOC124904917, LOC124904965, LOC124905134, LOC124906148, LOC124906348, LOC124909496,
LOC127814295, LOC196469, LOC284788, LOC388282, LOC646012, LOC728587, LOC791091, LOC93429, LONP1, LONP2, LONRF1, LOXL3, LPL, LPXN, LRCH4, LRIG2, LRP1, LRP1B, LRP4-AS1, LRP6, LRP8, LRPPRC, LRRC14, LRRC27, LRRC28,
LRRC37A3, LRRC37A5P, LRRC40, LRRC41, LRRC45, LRRC46, LRRC47, LRRC49, LRRC51, LRRC57, LRRC58, LRRC59, LRRC8A, LRRC8B, LRRFIP2, LRRIQ1, LRRK2, LRSAM1, LSG1, LSM1, LSM10, LSM14A, LSM2, LSM4, LSM5,
LSM6, LSM7, LSM8, LTA4H, LTAP1, LTBP1, LTBP4, LTN1, LTO1, LTV1, LUC7L, LUC7L2, LUCAT1, LURAP1L-AS1, LUZP1, LUZP4P1, LY96, LYAR, LYN, LYPD5, LYPLA1, LYPLA2, LYPLAL1, LYPLAL1-DT, LYRM4,
LYRM7, LYSMD1, LYSMD3, LYST, LYVE1, LZIC, LZTFL1, MACO1, MAD1L1, MAD2L1BP, MADCAM1, MADD, MAEA, MAF1, MAFG, MAGEA12, MAGEA6, MAGEA8, MAGEH1, MAGOH, MAGOH-DT, MAGOHB, MAGT1, MAIP1, MAK16,
MALSU1, MAMDC2-AS1, MAN1C1, MAN2A2, MAN2C1, MANBA, MANBAL, MANF, MAP1LC3B2, MAP1S, MAP2K1, MAP2K2, MAP2K4, MAP2K4P1, MAP2K5, MAP2K5-DT, MAP3K11, MAP3K13, MAP3K4, MAP3K7, MAP3K7CL, MAP4, MAP4K1, MAP4K3, MAP4K3-DT,
MAP4K5, MAPDA, MAPK10, MAPK12, MAPK13, MAPK14, MAPK6, MAPK8IP3, MAPKAP1, MAPKAPK3, MAPKAPK5, MAPKAPK5-AS1, MAPRE2, MAPT, MARCHF7, MARCHF8, MARF1, MARK4, MARS1, MARVELD2, MARVELD3, MAS1L, MASP1, MASTL, MATN1-AS1,
MATN2, MATR3, MAU2, MAX, MAZ, MBD1, MBD2, MBD4, MBD5, MBD6, MBIP, MBLAC2, MBP, MBTD1, MBTPS1, MBTPS2, MCAT, MCC, MCCC1, MCCC2, MCEE, MCF2, MCF2L, MCF2L2, MCFD2,
MCM10, MCM3AP, MCM4, MCM6, MCM7, MCM8, MCM9, MCMBP, MCOLN1, MCPH1, MCPH1-DT, MCRIP2, MCRS1, MCTS1, MCTS2, MCUB, MDC1, MDFIC, MDH1, MDH1B, MDH2, MDM2, MDM4, MDN1, MDP1,
ME1, ME2, MEA1, MEAK7, MECOM, MECR, MED1, MED10, MED11, MED13, MED14, MED15, MED16, MED18, MED19, MED20, MED21, MED22, MED23, MED24, MED25, MED27, MED28, MED28-DT, MED29,
MED31, MED4, MED6, MED9, MEF2C, MEF2C-AS1, MEGF10, MEGF11, MEGF8, MEIKIN, MEIS1, MEIS2, MESD, MEST, METAP1, METAP1D, METAP2, Metazoa_SRP, METTL1, METTL13, METTL14, METTL14-DT, METTL15, METTL16, METTL17,
METTL18, METTL25, METTL25B, METTL26, METTL2A, METTL2B, METTL3, METTL4, METTL6, METTL8, METTL9, MFAP1, MFAP3, MFF, MFF-DT, MFN1, MFN2, MFSD1, MFSD11, MFSD2B, MFSD6, MGME1, MGST3, MIA, MIA2,
MIA3, MIATNB, MIB2, MICALL1, MICOS10, MICOS10-DT, MICOS13, MICU1, MICU2, MICU3, MIDEAS, MIDN, MIEF1, MIER3, MIF4GD, MIF4GD-DT, MILIP, MIMS1, MINCR, MINDY3, MINPP1, MIPEP, MIPEPP3, MIR100HG, MIR106B,
MIR1256, MIR1296, MIR1302-3, MIR142HG, MIR155HG, MIR1827, MIR200CHG, MIR202HG, MIR2113HG, MIR2117HG, MIR216B, MIR22HG, MIR25, MIR301B, MIR30B, MIR30C1, MIR3124, MIR3198-1, MIR320A, MIR34AHG, MIR3649, MIR3678, MIR3688-2, MIR378A, MIR3926-2,
MIR3928, MIR3945HG, MIR4258, MIR4271, MIR4428, MIR4435-1, MIR4435-2, MIR4449, MIR4453HG, MIR4458HG, MIR4470, MIR4482, MIR4512, MIR4519, MIR4521, MIR4531, MIR4536-1, MIR4638, MIR4650-2, MIR4659A, MIR4668, MIR4710, MIR4716, MIR4727, MIR4734,
MIR4754, MIR486-2, MIR4999, MIR5091, MIR5188, MIR548Q, MIR548XHG, MIR554, MIR5700, MIR5706, MIR584, MIR626, MIR6512, MIR6781, MIR6790, MIR6814, MIR6821, MIR6853, MIR6854, MIR759, MIR762HG, MIR8088, MIR9-3HG, MIR93, MIR933,
MIS12, MIS18A, MISFA, MITD1, MIX23, MKKS, MKLN1, MKNK1, MKRN1, MKRN2, MKRN3, MKS1, MLANA, MLH1, MLH3, MLLT10, MLST8, MMAB, MMACHC, MMADHC, MME, MMP13, MMP9, MMS22L, MMUT,
MNAT1, MNS1, MOB1A, MOB1B, MOB2, MOB3A, MOCS3, MON2, MORC2, MORF4L1, MORF4L2, MORN1, MORN2, MORN4, MOSPD1, MOSPD2, MOSPD3, MPC2, MPDU1, MPDU1-AS1, MPHOSPH10, MPHOSPH8, MPLKIP, MPND, MPP1,
MPV17, MPV17L2, MPZ, MR1, MRAP-AS1, MRC2, MRE11, MRFAP1L1, MRGPRX1, MRGPRX2, MRM2, MRM3, MRO, MRPL1, MRPL10, MRPL11, MRPL12, MRPL13, MRPL16, MRPL17, MRPL18, MRPL19, MRPL2, MRPL20, MRPL20-AS1,
MRPL21, MRPL22, MRPL24, MRPL27, MRPL3, MRPL30, MRPL32, MRPL33, MRPL35, MRPL36, MRPL37, MRPL38, MRPL39, MRPL4, MRPL40, MRPL42, MRPL43, MRPL44, MRPL46, MRPL47, MRPL48, MRPL49, MRPL51, MRPL52, MRPL53,
MRPL54, MRPL55, MRPL57, MRPL58, MRPL9, MRPS10, MRPS11, MRPS14, MRPS15, MRPS16, MRPS17, MRPS18A, MRPS18B, MRPS18C, MRPS2, MRPS21, MRPS22, MRPS23, MRPS27, MRPS28, MRPS30, MRPS30-DT, MRPS31, MRPS31P5, MRPS33,
MRPS34, MRPS35, MRPS7, MRRF, MRTFB, MRTO4, MSANTD2, MSANTD2-AS1, MSANTD3, MSI2, MSL3, MSRA, MSRB1, MST1, MSTO1, MT1E, MT2A, MTA3, MTAP, MTARC1, MTBP, MTCH2, MTCL1, MTCO1P11, MTCO1P15,
MTCO1P18, MTCO1P28, MTCO1P39, MTCO1P51, MTCO1P55, MTCO1P58, MTCO1P7, MTCO1P8, MTCO3P16, MTCO3P21, MTERF1, MTERF3, MTERF4, MTF1, MTF2, MTFR1L, MTFR2, MTG1, MTG2, MTHFD1L, MTHFD2, MTHFD2L, MTHFR, MTHFSD, MTIF2,
MTIF3, MTLN, MTMR2, MTMR3, MTMR4, MTMR9, MTND1P24, MTND3P21, MTND4P6, MTND5P23, MTND5P27, MTND5P32, MTND5P33, MTO1, MTOR, MTPAP, MTPN, MTR, MTRES1, MTREX, MTRF1, MTRR, MTTP, MTX1, MTX2,
MTX3, MUC12-AS1, MUL1, MUS81, MVB12A, MVD, MVK, MXD1, MYBPC1, MYBPHL, MYC, MYCBP2, MYDGF, MYEOV, MYG1, MYG1-AS1, MYH10, MYH7B, MYH9, MYL11, MYL12-AS1, MYL12A, MYL12B, MYL5, MYL6B,
MYLK2, MYNN, MYO18B, MYO19, MYO1G, MYO3B-AS1, MYO5B, MYO5C, MYO6, MYO7B, MYO9A, MYOCOS, MYOM2, MYOT, MYPN, MYSM1, MYZAP, MZF1, MZT2A, MZT2B, N4BP1, NAA10, NAA16, NAA20, NAA35,
NAA38, NAA40, NAA50, NAA60, NAA80, NABP2, NADK, NADK2, NADSYN1, NAF1, NAGPA, NANOS3, NANP, NAP1L4, NAPA, NAPB, NAPEPLD, NAPG, NARS1, NAT10, NAT9, NAV1, NAXD, NBAS, NBEAL1,
NBEAP2, NBN, NBPF25P, NBR1, NBR2, NCAM1, NCAN, NCAPD2, NCAPG2, NCAPH, NCAPH2, NCBP1, NCBP2, NCBP2AS2, NCBP3, NCDN, NCK1, NCK1-DT, NCK2, NCKAP1L, NCLN, NCOA4, NCOA7, NCOR1, NCOR2,
NCSTN, NDC1, NDC80, NDEL1, NDOR1, NDRG4, NDST2, NDUFA10, NDUFA11, NDUFA12, NDUFA13, NDUFA2, NDUFA3, NDUFA5, NDUFA7, NDUFA9, NDUFAB1, NDUFAF1, NDUFAF2, NDUFAF3, NDUFAF4, NDUFAF5, NDUFAF7, NDUFAF8, NDUFB1,
NDUFB2, NDUFB3, NDUFB5, NDUFB6, NDUFB7, NDUFB9, NDUFC1, NDUFC2, NDUFC2-KCTD14, NDUFS1, NDUFS3, NDUFS4, NDUFS5, NDUFS6, NDUFS7, NDUFS8, NDUFV1, NDUFV1-DT, NDUFV2-AS1, NDUFV3, NECAB2, NECAP2, NEDD1, NEDD4L, NEK1,
NEK11, NEK2, NEK2-DT, NEK4, NEK5, NEK9, NELFA, NELFB, NELFE, NEMF, NEU1, NEU3, NEURL2, NEURL4, NF1, NF2, NFE2L1, NFE2L1-DT, NFE2L2, NFE2L3, NFE4, NFIA, NFIB, NFKBIB, NFKBIL1,
NFS1, NFX1, NFYC, NGDN, NGLY1, NGRN, NHERF2, NHLRC2, NHLRC3, NHP2, NIBAN1, NICN1, NID2, NIF3L1, NIFK, NINJ2, NIP7, NIPA2, NIPAL2, NIPSNAP2, NIT1, NKAIN4, NKAP, NKAPD1, NKAPP1,
NKD2, NKIRAS1, NKIRAS2, NKPD1, NLE1, NLGN2, NLK, NLRC5, NLRP1, NLRP11, NLRP4, NME1, NME1-NME2, NME6, NME7, NME8, NMNAT1, NMRAL1, NMRAL2P, NMT1, NNMT, NOB1, NOC2L, NOC2LP1, NOC3L,
NOC4L, NOCT, NOL10, NOL11, NOL12, NOL3, NOL6, NOL7, NOL8, NOL9, NOLC1, NOM1, NOP10, NOP14, NOP16, NOP35P1, NOP53, NOP56, NOP58, NOP9, NORAD, NOS3, NOSIP, NOX5, NOXA1,
NOXO1, NPHP1, NPHS1, NPIPB2, NPL, NPLOC4, NPM1P30, NPM3, NPR1, NPR3, NPRL2, NPW, NQO1, NQO1-DT, NR1H2, NR1H3, NR1I2, NR2C1, NR2F1-AS1, NR2F2-AS1, NR3C1, NR4A1, NR6A1, NRAS, NRAV,
NRBF2, NRCAM, NRDC, NREP, NRG4, NRN1L, NSA2, NSDHL, NSFL1C, NSL1, NSMCE1, NSMCE1-DT, NSMCE2, NSMCE3, NSRP1, NSUN2, NSUN3, NSUN4, NSUN5, NSUN6, NT5C2, NTAN1P2, NTHL1, NTMT1, NTNG1,
NUB1, NUBP1, NUBP2, NUBPL, NUCB2, NUCKS1, NUCLEOLIN, NUDC, NUDCD1, NUDCD3, NUDT1, NUDT12, NUDT19, NUDT19P5, NUDT5, NUDT9, NUF2, NUFIP1, NUFIP2, NUMA1, NUMBL, NUP107, NUP133, NUP153, NUP155,
NUP160, NUP205, NUP210, NUP214, NUP37, NUP42, NUP43, NUP54, NUP58, NUP62, NUP85, NUP88, NUP93, NUP93-DT, NUP98, NUS1, NUTM1, NUTM2F, NVL, NXF1, NXPE1, NXPE3, NXT1, NXT2, NYX,
OASL2P, OAT, OAZ3, OBI1, OCIAD1, ODR4, OFD1, OGDH, OGFOD2, OGFOD3, OGG1, OLAH, OLR1, ONECUT2, OPA1, OPA3, OR10S1, OR10X1, OR11H6, OR2AI1P, OR2B6, OR2F2, OR4D7P, OR4K17, OR4K5,
OR4X1, OR51A9P, OR56B2, OR5M6P, OR6K6, OR7E23P, OR8A1, OR8A2P, OR8D1, OR8I1P, ORC1, ORC3, ORC4, ORC6, ORMDL1P1, ORMDL2, ORMDL3, OS9, OSBP2, OSBPL7, OSBPL8, OSBPL9, OSCAR, OSER1, OSER1-DT,
OSGEP, OSGEPL1, OSGEPL1-AS1, OSGIN1, OST4, OSTC, OTOA, OTOF, OTUB1, OTUD3, OTUD5, OTUD6B, OTUD6B-AS1, OTUD7B, OVCA2, OXCT1, OXLD1, OXNAD1, OXR1, OXSM, OXSR1, P2RY1, P2RY12, P2RY6, P3H3,
P3H4, P4HB, P4HTM, PAAF1, PABIR1, PABIR3, PABPC4, PABPN1, PACRG-AS3, PACRGL, PADI4, PAF1, PAFAH2, PAGE5, PAIP1, PAK1, PAK1IP1, PAK4, PALB2, PALLD, PANX2, PAPLN, PAPOLA, PAPSS2, PAQR5
